Organism: Homo sapiens
Source: DisGeNET, all sources
Class: Disease or Syndrome

Score below 0.1, mostly text-mined (11):
- SRCAP (Snf2 related CREBBP activator protein)
- CREBBP (CREB binding lysine acetyltransferase)
- GH1 (growth hormone 1)
- NR3C1 (nuclear receptor subfamily 3 group C member 1)
- HTC2 (hypertrichosis 2 (generalized, congenital))
- IGF1 (insulin like growth factor 1)
- MECP2 (methyl-CpG binding protein 2)
- SMARCA2 (SWI/SNF related BAF chromatin remodeling complex subunit ATPase 2)
- SMARCA4 (SWI/SNF related BAF chromatin remodeling complex subunit ATPase 4)
- RECQL4 (RecQ like helicase 4)
- ENOSF1 (enolase superfamily member 1)

Disease: Fetal hydantoin syndrome
UMLS: C0265372
